# Drug Dependence

Organism: Homo sapiens
Source: DisGeNET, curated associations
Class: Mental or Behavioral Dysfunction

Associated genes (115):
- DRD2 (dopamine receptor D2): score 0.40; CTD; 1 papers
- OPRM1 (opioid receptor mu 1): score 0.40; CTD; 1 papers
- CNR1 (cannabinoid receptor 1): score 0.38; CTD; 3 papers
- OPRD1 (opioid receptor delta 1): score 0.34; CTD; 2 papers
- FAAH (fatty acid amide hydrolase): score 0.33; CTD; 2 papers
- SLC6A4 (solute carrier family 6 member 4): score 0.33; CTD; 1 papers
- CHRM2 (cholinergic receptor muscarinic 2): score 0.32; CTD; 1 papers
- GRM7 (glutamate metabotropic receptor 7): score 0.31; CTD; 1 papers
- NRCAM (neuronal cell adhesion molecule): score 0.31; CTD; 1 papers
- NRXN3 (neurexin 3): score 0.31; CTD; 1 papers
- ADARB2 (adenosine deaminase RNA specific B2 (inactive)): score 0.30; CTD; 1 papers
- ATP1B1 (ATPase Na+/K+ transporting subunit beta 1): score 0.30; CTD; 1 papers
- CDH13 (cadherin 13): score 0.30; CTD; 1 papers
- CFTR (CF transmembrane conductance regulator): score 0.30; CTD; 1 papers
- CHRNA5 (cholinergic receptor nicotinic alpha 5 subunit): score 0.30; CTD; 1 papers
- CYP2D6 (cytochrome P450 family 2 subfamily D member 6 (gene/pseudogene)): score 0.30; CTD; 1 papers
- DDX1 (DEAD-box helicase 1): score 0.30; CTD; 1 papers
- DNAH8 (dynein axonemal heavy chain 8): score 0.30; CTD; 1 papers
- DOCK1 (dedicator of cytokinesis 1): score 0.30; CTD; 1 papers
- DSCAM (DS cell adhesion molecule): score 0.30; CTD; 1 papers
- EHHADH (enoyl-CoA hydratase and 3-hydroxyacyl CoA dehydrogenase): score 0.30; CTD; 1 papers
- ETV6 (ETS variant transcription factor 6): score 0.30; CTD; 1 papers
- FHIT (fragile histidine triad diadenosine triphosphatase): score 0.30; CTD; 1 papers
- GRIA4 (glutamate ionotropic receptor AMPA type subunit 4): score 0.30; CTD; 1 papers
- GRIK2 (glutamate ionotropic receptor kainate type subunit 2): score 0.30; CTD; 1 papers
- GRM5 (glutamate metabotropic receptor 5): score 0.30; CTD; 1 papers
- INSR (insulin receptor): score 0.30; CTD; 1 papers
- AFF3 (ALF transcription elongation factor 3): score 0.30; CTD; 1 papers
- ABLIM1 (actin binding LIM protein 1): score 0.30; CTD; 1 papers
- MSRA (methionine sulfoxide reductase A): score 0.30; CTD; 1 papers
- MYO6 (myosin VI): score 0.30; CTD; 1 papers
- NPY (neuropeptide Y): score 0.30; CTD; 1 papers
- PBX1 (PBX homeobox 1): score 0.30; CTD; 1 papers
- PDE1C (phosphodiesterase 1C): score 0.30; CTD; 1 papers
- PMAIP1 (phorbol-12-myristate-13-acetate-induced protein 1): score 0.30; CTD; 1 papers
- PRKCE (protein kinase C epsilon): score 0.30; CTD; 1 papers
- PRKCH (protein kinase C eta): score 0.30; CTD; 1 papers
- QSOX1 (quiescin sulfhydryl oxidase 1): score 0.30; CTD; 1 papers
- RAD51B (RAD51 paralog B): score 0.30; CTD; 1 papers
- SLC10A2 (solute carrier family 10 member 2): score 0.30; CTD; 1 papers
- SLC22A3 (solute carrier family 22 member 3): score 0.30; CTD; 1 papers
- EIPR1 (EARP complex and GARP complex interacting protein 1): score 0.30; CTD; 1 papers
- CSRP3 (cysteine and glycine rich protein 3): score 0.30; CTD; 1 papers
- BCAR3 (BCAR3 adaptor protein, NSP family member): score 0.30; CTD; 1 papers
- MKNK1 (MAPK interacting serine/threonine kinase 1): score 0.30; CTD; 1 papers
- PRPF4 (pre-mRNA splicing tri-snRNP complex factor PRPF4): score 0.30; CTD; 1 papers
- PIWIL1 (piwi like RNA-mediated gene silencing 1): score 0.30; CTD; 1 papers
- AKAP7 (A-kinase anchoring protein 7): score 0.30; CTD; 1 papers
- CXCL14 (C-X-C motif chemokine ligand 14): score 0.30; CTD; 1 papers
- CHD1L (chromodomain helicase DNA binding protein 1 like): score 0.30; CTD; 1 papers
- SLK (STE20 like kinase): score 0.30; CTD; 1 papers
- FARP1 (FERM, ARH/RhoGEF and pleckstrin domain protein 1): score 0.30; CTD; 1 papers
- PATJ (PATJ crumbs cell polarity complex component): score 0.30; CTD; 1 papers
- ABCC4 (ATP binding cassette subfamily C member 4 (PEL blood group)): score 0.30; CTD; 1 papers
- KLF12 (KLF transcription factor 12): score 0.30; CTD; 1 papers
- PLA2R1 (phospholipase A2 receptor 1): score 0.30; CTD; 1 papers
- LIMCH1 (LIM and calponin homology domains 1): score 0.30; CTD; 1 papers
- SAMD4A (sterile alpha motif domain containing 4A): score 0.30; CTD; 1 papers
- XPO6 (exportin 6): score 0.30; CTD; 1 papers
- FKBP15 (FKBP prolyl isomerase family member 15): score 0.30; CTD; 1 papers
- SYNE1 (spectrin repeat containing nuclear envelope protein 1): score 0.30; CTD; 1 papers
- RHBDD3 (rhomboid domain containing 3): score 0.30; CTD; 1 papers
- TIAM2 (TIAM Rac1 associated GEF 2): score 0.30; CTD; 1 papers
- FAM184B (family with sequence similarity 184 member B): score 0.30; CTD; 1 papers
- CTNNA3 (catenin alpha 3): score 0.30; CTD; 1 papers
- CD274 (CD274 molecule): score 0.30; CTD; 1 papers
- NME7 (NME/NM23 family member 7): score 0.30; CTD; 1 papers
- POLR1D (RNA polymerase I and III subunit D): score 0.30; CTD; 1 papers
- SLC45A2 (solute carrier family 45 member 2): score 0.30; CTD; 1 papers
- MPC1 (mitochondrial pyruvate carrier 1): score 0.30; CTD; 1 papers
- CHCHD3 (coiled-coil-helix-coiled-coil-helix domain containing 3): score 0.30; CTD; 1 papers
- APPL2 (adaptor protein, phosphotyrosine interacting with PH domain and leucine zipper 2): score 0.30; CTD; 1 papers
- CCDC91 (coiled-coil domain containing 91): score 0.30; CTD; 1 papers
- PACS1 (phosphofurin acidic cluster sorting protein 1): score 0.30; CTD; 1 papers
- FRMD4A (FERM domain containing 4A): score 0.30; CTD; 1 papers
- WDR11 (WD repeat domain 11): score 0.30; CTD; 1 papers
- PARVA (parvin alpha): score 0.30; CTD; 1 papers
- MYO5C (myosin VC): score 0.30; CTD; 1 papers
- TENM2 (teneurin transmembrane protein 2): score 0.30; CTD; 1 papers
- GBA3 (glucosylceramidase beta 3 (gene/pseudogene)): score 0.30; CTD; 1 papers
- XYLT1 (xylosyltransferase 1): score 0.30; CTD; 1 papers
- CSMD1 (CUB and Sushi multiple domains 1): score 0.30; CTD; 1 papers
- CDCP1 (CUB domain containing protein 1): score 0.30; CTD; 1 papers
- PCDH15 (protocadherin related 15): score 0.30; CTD; 1 papers
- FAM184A (family with sequence similarity 184 member A): score 0.30; CTD; 1 papers
- ZNF385D (zinc finger protein 385D): score 0.30; CTD; 1 papers
- TTC21B (tetratricopeptide repeat domain 21B): score 0.30; CTD; 1 papers
- THSD4 (thrombospondin type 1 domain containing 4): score 0.30; CTD; 1 papers
- SEMA6D (semaphorin 6D): score 0.30; CTD; 1 papers
- CSRNP3 (cysteine and serine rich nuclear protein 3): score 0.30; CTD; 1 papers
- ZNF606 (zinc finger protein 606): score 0.30; CTD; 1 papers
- FHOD3 (formin homology 2 domain containing 3): score 0.30; CTD; 1 papers
- COLEC12 (collectin subfamily member 12): score 0.30; CTD; 1 papers
- LRMDA (leucine rich melanocyte differentiation associated): score 0.30; CTD; 1 papers
- RTL6 (retrotransposon Gag like 6): score 0.30; CTD; 1 papers
- HYCC1 (hyccin PI4KA lipid kinase complex subunit 1): score 0.30; CTD; 1 papers
- AGBL4 (AGBL carboxypeptidase 4): score 0.30; CTD; 1 papers
- ZNF804A (zinc finger protein 804A): score 0.30; CTD; 1 papers
- CADPS2 (calcium dependent secretion activator 2): score 0.30; CTD; 1 papers
- SLC2A13 (solute carrier family 2 member 13): score 0.30; CTD; 1 papers
- XKR4 (XK related 4): score 0.30; CTD; 1 papers
- CSMD3 (CUB and Sushi multiple domains 3): score 0.30; CTD; 1 papers
- ANO4 (anoctamin 4): score 0.30; CTD; 1 papers
- BPIFA2 (BPI fold containing family A member 2): score 0.30; CTD; 1 papers
- MACROD2 (mono-ADP ribosylhydrolase 2): score 0.30; CTD; 1 papers
- MPP7 (MAGUK p55 scaffold protein 7): score 0.30; CTD; 1 papers
- SPMIP5 (sperm microtubule inner protein 5): score 0.30; CTD; 1 papers
- LDLRAD3 (low density lipoprotein receptor class A domain containing 3): score 0.30; CTD; 1 papers
- OR51E1 (olfactory receptor family 51 subfamily E member 1): score 0.30; CTD; 1 papers
- C19orf18 (chromosome 19 open reading frame 18): score 0.30; CTD; 1 papers
- ZNF366 (zinc finger protein 366): score 0.30; CTD; 1 papers
- CERS6 (ceramide synthase 6): score 0.30; CTD; 1 papers
- HSPA12A (heat shock protein family A (Hsp70) member 12A): score 0.30; CTD; 1 papers
- TMPRSS7 (transmembrane serine protease 7): score 0.30; CTD; 1 papers
- C5orf63 (chromosome 5 open reading frame 63): score 0.30; CTD; 1 papers

UMLS: C1510472
